Organism: Homo sapiens
Source: Enrichr library GWAS Catalog 2025
Set type: genes mapped to variants associated with a trait
Resource: https://www.ebi.ac.uk/gwas

Genes (17):
- DLX2 (distal-less homeobox 2)
- KIZ (kizuna centrosomal protein)
- HLA-DRB1 (major histocompatibility complex, class II, DR beta 1)
- ARHGAP24 (Rho GTPase activating protein 24)
- HLA-DQB1 (major histocompatibility complex, class II, DQ beta 1)
- MMP13 (matrix metallopeptidase 13)
- HLA-DQA2 (major histocompatibility complex, class II, DQ alpha 2)
- ANGPT4 (angiopoietin 4)
- ITGA6 (integrin subunit alpha 6)
- NOVA1 (NOVA alternative splicing regulator 1)
- MMP12 (matrix metallopeptidase 12)
- HLA-DQA1 (major histocompatibility complex, class II, DQ alpha 1)
- STXBP6 (syntaxin binding protein 6)
- EMSY (EMSY transcriptional repressor, BRCA2 interacting)
- EXOC4 (exocyst complex component 4)
- SKAP1 (src kinase associated phosphoprotein 1)
- CHCHD3 (coiled-coil-helix-coiled-coil-helix domain containing 3)

Set: PEANUT ALLERGY
